Organism: Mus musculus
Source: miEAA, NPInter mature

microRNAs (13):
- mmu-miR-196b-5p
- mmu-miR-455-3p
- mmu-miR-23a-3p
- mmu-miR-467h
- mmu-miR-196a-5p
- mmu-miR-291b-3p
- mmu-miR-682
- mmu-miR-467b-3p
- mmu-miR-467e-3p
- mmu-miR-96-5p
- mmu-miR-23b-3p
- mmu-miR-1839-3p
- mmu-miR-125a-3p

microRNA set: Frmd5
